Transcription factor: Tcf7l2 (transcription factor 7 like 2, T cell specific, HMG box)
Species: Mus musculus
Database: TransmiR v3, ChIP-seq

Level 1: binding at a predicted promoter (144):
mmu-mir-466o mmu-mir-466b-5 mmu-mir-8114 mmu-mir-7230 mmu-mir-669a-7 mmu-mir-1943 mmu-mir-7227 mmu-mir-669a-10 mmu-mir-21c mmu-mir-669m-2 mmu-mir-1894 mmu-mir-6995 mmu-mir-3105 mmu-mir-7650 mmu-mir-467c mmu-mir-669p-2 mmu-mir-12193 mmu-mir-466h mmu-mir-466f-3 mmu-mir-467b mmu-mir-709 mmu-mir-669a-11 mmu-mir-467a-6 mmu-mir-466c-1 mmu-mir-669a-8
mmu-mir-1956 mmu-mir-6943 mmu-mir-5098 mmu-mir-669a-3 mmu-mir-3473d mmu-mir-669i mmu-mir-6405 mmu-mir-669g mmu-mir-466b-3 mmu-mir-467a-5 mmu-mir-669a-6 mmu-mir-7670 mmu-mir-6975 mmu-mir-215 mmu-mir-466b-7 mmu-mir-297a-2 mmu-mir-466l mmu-mir-3058 mmu-mir-6402 mmu-mir-467a-10 mmu-mir-466f-1 mmu-mir-467a-9 mmu-mir-6977 mmu-mir-8094 mmu-mir-297c
mmu-mir-669o mmu-mir-9718 mmu-mir-467a-8 mmu-mir-466c-2 mmu-mir-669h mmu-mir-6346 mmu-mir-466b-6 mmu-mir-466e mmu-mir-12191 mmu-mir-466b-8 mmu-mir-6236 mmu-mir-467a-7 mmu-mir-1970b mmu-mir-1893 mmu-mir-101c mmu-mir-7040 mmu-mir-7006 mmu-mir-669d-2 mmu-mir-5136 mmu-mir-10a mmu-mir-669b mmu-mir-3080 mmu-mir-467a-3 mmu-mir-297b mmu-mir-8091
mmu-mir-3074-1 mmu-mir-467a-1 mmu-mir-297a-3 mmu-mir-7090 mmu-mir-1931 mmu-mir-467e mmu-mir-669p-1 mmu-mir-466p mmu-mir-669c mmu-mir-6369 mmu-mir-5135 mmu-mir-466m mmu-mir-196a-1 mmu-mir-208b mmu-mir-6972 mmu-mir-466f-2 mmu-mir-466g mmu-mir-466d mmu-mir-669k mmu-mir-1895 mmu-mir-7056 mmu-mir-297a-4 mmu-mir-129-1 mmu-mir-1981 mmu-mir-669a-5
mmu-mir-12192 mmu-mir-669e mmu-mir-669a-9 mmu-mir-203b mmu-mir-669a-1 mmu-mir-1231 mmu-mir-1946b mmu-mir-9-2 mmu-mir-669d mmu-mir-466n mmu-mir-6374 mmu-mir-669a-12 mmu-mir-3965 mmu-mir-3473f mmu-mir-194-1 mmu-mir-669a-2 mmu-mir-7684 mmu-mir-615 mmu-mir-669l mmu-mir-3471-1 mmu-mir-669f mmu-mir-467a-4 mmu-mir-669j mmu-mir-6415 mmu-mir-12196
mmu-mir-466b-2 mmu-mir-669m-1 mmu-mir-6947 mmu-mir-467a-2 mmu-mir-146b mmu-mir-6935 mmu-mir-711 mmu-mir-6387 mmu-mir-669a-4 mmu-mir-455 mmu-mir-467d mmu-mir-466b-1 mmu-mir-12201 mmu-mir-6938 mmu-mir-1902 mmu-mir-466b-4 mmu-mir-466c-3 mmu-mir-6896 mmu-mir-466a

Level 2: binding at a promoter supported by high-throughput data (63):
mmu-mir-182, mmu-mir-183, mmu-mir-1898, mmu-mir-1907, mmu-mir-1934, mmu-mir-1942, mmu-mir-1950, mmu-mir-199b, mmu-mir-203, mmu-mir-207, mmu-mir-210, mmu-mir-23b, mmu-mir-24-1, mmu-mir-26a-2, mmu-mir-26b, mmu-mir-27b, mmu-mir-301a, mmu-mir-3075, mmu-mir-3077, mmu-mir-3084-1, mmu-mir-3154, mmu-mir-378a, mmu-mir-5113, mmu-mir-5114, mmu-mir-5123,
mmu-mir-5125, mmu-mir-5130, mmu-mir-5134, mmu-mir-546, mmu-mir-5623, mmu-mir-6391, mmu-mir-6903, mmu-mir-6904, mmu-mir-6906, mmu-mir-691, mmu-mir-6913, mmu-mir-6920, mmu-mir-6930, mmu-mir-6944, mmu-mir-6946, mmu-mir-6965, mmu-mir-6967-1, mmu-mir-6967-2, mmu-mir-6979, mmu-mir-7000, mmu-mir-7008, mmu-mir-7030, mmu-mir-7038, mmu-mir-704, mmu-mir-7057,
mmu-mir-7064, mmu-mir-7115, mmu-mir-7118, mmu-mir-7243, mmu-mir-761, mmu-mir-7655, mmu-mir-7657, mmu-mir-7661, mmu-mir-7664, mmu-mir-7675, mmu-mir-8102, mmu-mir-96, mmu-mir-9769
